Set: Familial male-limited precocious puberty ORPHA:3000
Species: Homo sapiens
Database: Enrichr library Orphanet Augmented 2021
Set type: genes associated with a disease
Resource: http://www.orphadata.org/

Genes (101):
- MEOX2 (mesenchyme homeobox 2)
- ACSS3 (acyl-CoA synthetase short chain family member 3)
- RASL12 (RAS like family 12)
- SVEP1 (sushi, von Willebrand factor type A, EGF and pentraxin domain containing 1)
- ADAM33 (ADAM metallopeptidase domain 33)
- MEDAG (mesenteric estrogen dependent adipogenesis)
- RUNX1T1 (RUNX1 partner transcriptional co-repressor 1)
- PCDHGB6 (protocadherin gamma subfamily B, 6)
- MXRA5 (matrix remodeling associated 5)
- COL11A1 (collagen type XI alpha 1 chain)
- LMO3 (LIM domain only 3)
- OMD (osteomodulin)
- PRRX1 (paired related homeobox 1)
- NTRK2 (neurotrophic receptor tyrosine kinase 2)
- DCLK1 (doublecortin like kinase 1)
- PABPC5 (poly(A) binding protein cytoplasmic 5)
- NOVA1 (NOVA alternative splicing regulator 1)
- SHISA6 (shisa family member 6)
- CSRNP3 (cysteine and serine rich nuclear protein 3)
- KCNT2 (potassium sodium-activated channel subfamily T member 2)
- CHRDL1 (chordin like 1)
- CACNA2D1 (calcium voltage-gated channel auxiliary subunit alpha2delta 1)
- CDH11 (cadherin 11)
- ATP1A2 (ATPase Na+/K+ transporting subunit alpha 2)
- ANGPTL2 (angiopoietin like 2)
- FAM13C (family with sequence similarity 13 member C)
- TNMD (tenomodulin)
- CXCL12 (C-X-C motif chemokine ligand 12)
- ECM2 (extracellular matrix protein 2)
- PTPRD (protein tyrosine phosphatase receptor type D)
- PLAAT5 (phospholipase A and acyltransferase 5)
- BNC2 (basonuclin zinc finger protein 2)
- KDR (kinase insert domain receptor)
- HYDIN2 (HYDIN axonemal central pair apparatus protein 2 (pseudogene))
- JAM2 (junctional adhesion molecule 2)
- THBS4 (thrombospondin 4)
- NOX4 (NADPH oxidase 4)
- DOK5 (docking protein 5)
- FGF10 (fibroblast growth factor 10)
- MAPK10 (mitogen-activated protein kinase 10)
- EDNRB (endothelin receptor type B)
- LRFN5 (leucine rich repeat and fibronectin type III domain containing 5)
- PDZRN3 (PDZ domain containing ring finger 3)
- ABCA8 (ATP binding cassette subfamily A member 8)
- SPARCL1 (SPARC like 1)
- STON1 (stonin 1)
- GALNT17 (polypeptide N-acetylgalactosaminyltransferase 17)
- ZNF385D (zinc finger protein 385D)
- LDB2 (LIM domain binding 2)
- NTRK3 (neurotrophic receptor tyrosine kinase 3)
- KCND2 (potassium voltage-gated channel subfamily D member 2)
- BOC (BOC cell adhesion associated, oncogene regulated)
- TEK (TEK receptor tyrosine kinase)
- NTM (neurotrimin)
- THSD7B (thrombospondin type 1 domain containing 7B)
- PRKG1 (protein kinase cGMP-dependent 1)
- FAT3 (FAT atypical cadherin 3)
- C1QTNF7 (C1q and TNF related 7)
- SFRP4 (secreted frizzled related protein 4)
- PRELP (proline and arginine rich end leucine rich repeat protein)
- PREX2 (phosphatidylinositol-3,4,5-trisphosphate dependent Rac exchange factor 2)
- RNF180 (ring finger protein 180)
- COL1A2 (collagen type I alpha 2 chain)
- ADAMTS12 (ADAM metallopeptidase with thrombospondin type 1 motif 12)
- CADM3 (cell adhesion molecule 3)
- RBMS3 (RNA binding motif single stranded interacting protein 3)
- ANK2 (ankyrin 2)
- LRCH2 (leucine rich repeats and calponin homology domain containing 2)
- PCDH18 (protocadherin 18)
- SFRP2 (secreted frizzled related protein 2)
- DGKI (diacylglycerol kinase iota)
- ITIH5 (inter-alpha-trypsin inhibitor heavy chain 5)
- ADGRL4 (adhesion G protein-coupled receptor L4)
- TRPM3 (transient receptor potential cation channel subfamily M member 3)
- ADGRL3 (adhesion G protein-coupled receptor L3)
- SHROOM4 (shroom family member 4)
- LAMA2 (laminin subunit alpha 2)
- HIF3A (hypoxia inducible factor 3 subunit alpha)
- PTGIS (prostaglandin I2 synthase)
- MAGI2 (membrane associated guanylate kinase, WW and PDZ domain containing 2)
- TRDN (triadin)
- FRZB (frizzled related protein)
- CPXM2 (carboxypeptidase X, M14 family member 2)
- ADCYAP1R1 (ADCYAP receptor type I)
- PDZRN4 (PDZ domain containing ring finger 4)
- ITSN1 (intersectin 1)
- DMD (dystrophin)
- CDR1 (cerebellar degeneration related 1)
- PDGFRA (platelet derived growth factor receptor alpha)
- TMEM132C (transmembrane protein 132C)
- TENM4 (teneurin transmembrane protein 4)
- ZNF423 (zinc finger protein 423)
- LHCGR (luteinizing hormone/choriogonadotropin receptor)
- SORBS1 (sorbin and SH3 domain containing 1)
- MYOC (myocilin)
- DENND2A (DENN domain containing 2A)
- PLP1 (proteolipid protein 1)
- FREM1 (FRAS1 related extracellular matrix 1)
- COL14A1 (collagen type XIV alpha 1 chain)
- FILIP1 (filamin A interacting protein 1)
- LMOD1 (leiomodin 1)
